Organism: Homo sapiens
Source: KEA3, BioGRID 2021 library
Content: binding partners from BioGRID

Interacting proteins (11):
- SKAP2 (src kinase associated phosphoprotein 2)
- HSP90AA1 (heat shock protein 90 alpha family class A member 1)
- BNIP2 (BCL2 interacting protein 2)
- EGFR (epidermal growth factor receptor)
- CSK (C-terminal Src kinase)
- PCBP1 (poly(rC) binding protein 1)
- KHDRBS1 (KH RNA binding domain containing, signal transduction associated 1)
- FYN (FYN proto-oncogene, Src family tyrosine kinase)
- SF3B4 (splicing factor 3b subunit 4)
- RB1 (RB transcriptional corepressor 1)
- PTEN (phosphatase and tensin homolog)

Kinase: FRK (fyn related Src family tyrosine kinase)
